anterograde synaptic vesicle transport
Homo sapiens, miEAA, miRPathDB GO Biological process mature

microRNAs (1):
hsa-miR-1193
